# KLF15 (KLF transcription factor 15) (part 2 of 3)

Organism: Homo sapiens
Source: TFLink, small- and large-scale evidence

Targets, continued:
GPR21, GPR37, GPR63, GPR78, GPRC5A, GPRC5B, GPRC5C, GPRIN1, GPRIN3, GPS1, GPSM1, GPSM2, GPSM3, GPT, GPT2, GPX1, GPX2, GPX4, GPX6, GRAMD1A, GRAMD1B, GRAMD1C, GRAMD2B, GRB10, GRB14,
GRB2, GRB7, GRHL3, GRHPR, GRIK3, GRIN1, GRINA, GRIP2, GRK1, GRK3, GRK5, GRK6, GRM2, GRM4, GRN, GRPEL1, GRPEL2, GRSF1, GSC, GSDMA, GSDMD, GSDME, GSE1, GSK3A, GSK3B,
GSKIP, GSN, GSPT1, GSPT2, GSR, GSS, GSTCD, GSTM2, GSTO1, GSTP1, GSTZ1, GTF2A2, GTF2E1, GTF2E2, GTF2F2, GTF2H1, GTF2H2C, GTF2H4, GTF2H5, GTF3A, GTF3C4, GTF3C5, GTF3C6, GTPBP1, GTPBP10,
GTPBP2, GTPBP3, GTPBP4, GTPBP6, GTPBP8, GUCD1, GUCY1B1, GUCY2D, GUK1, GUSB, GVQW3, GXYLT1, GYS1, GZF1, H1-4, H1-6, H2AC20, H2AC21, H2AC4, H2AC7, H2AX, H2AZ1, H2AZ2, H2BC21, H2BC4,
H2BC5, H3-3A, H3C1, H4C1, H6PD, HABP4, HACD1, HACD3, HACE1, HACL1, HACL2, HADH, HADHA, HADHB, HAGH, HAGHL, HAND1, HAPSTR1, HARBI1, HARS1, HARS2, HAT1, HAUS1, HAUS2, HAUS3,
HAUS4, HAUS5, HAUS7, HAUS8, HAVCR2, HAX1, HBEGF, HBP1, HBS1L, HCFC1, HCFC1R1, HCFC2, HCN3, HCRTR1, HDAC1, HDAC10, HDAC11, HDAC2, HDAC3, HDAC4, HDAC5, HDAC6, HDAC7, HDAC9, HDDC2,
HDGF, HDGFL2, HDGFL3, HDHD2, HDHD3, HDHD5, HDIP1, HDLBP, HEATR1, HEATR5A, HEBP1, HEBP2, HECA, HECTD1, HECTD3, HECTD4, HECW1, HECW2, HEG1, HELB, HELZ, HELZ2, HEMK1, HENMT1, HERC1,
HERC3, HERC4, HERC5, HERPUD1, HES2, HES4, HES6, HES7, HEXA, HEXB, HEXD, HEXIM1, HEXIM2, HEY1, HEY2, HGS, HGSNAT, HHATL, HHIPL2, HIBADH, HIBCH, HIC1, HID1, HIF1A, HIGD1A,
HIGD2A, HIGD2B, HILPDA, HINFP, HINT1, HINT2, HIP1, HIP1R, HIPK1, HIPK3, HIRA, HIRIP3, HIVEP1, HIVEP2, HIVEP3, HJURP, HK1, HK2, HLA-DMA, HLA-DPB1, HLA-F, HLCS, HLF, HLTF, HLX,
HMBOX1, HMBS, HMCES, HMCN1, HMCN2, HMG20A, HMG20B, HMGA1, HMGA2, HMGB1, HMGB2, HMGB3, HMGCL, HMGCLL1, HMGCR, HMGCS1, HMGN1, HMGN2, HMGN3, HMGN5, HMOX1, HMOX2, HMSD, HMX1, HMX3,
HNF4A, HNRNPA1, HNRNPA2B1, HNRNPA3, HNRNPAB, HNRNPC, HNRNPD, HNRNPDL, HNRNPF, HNRNPH3, HNRNPK, HNRNPL, HNRNPLL, HNRNPM, HNRNPR, HNRNPU, HNRNPUL1, HOGA1, HOMER1, HOMER2, HOMEZ, HOOK1, HOOK2, HOOK3, HOXA1,
HOXA10, HOXA13, HOXA3, HOXA4, HOXA5, HOXA6, HOXA9, HOXB13, HOXB6, HOXB7, HOXB9, HOXC10, HOXC11, HOXC13, HOXC9, HOXD10, HOXD11, HOXD13, HP1BP3, HPCAL1, HPD, HPF1, HPRT1, HPS1, HPS3,
HPS4, HPS5, HPS6, HPSE, HRAS, HRH1, HRH2, HRH3, HRK, HROB, HS1BP3, HS2ST1, HS3ST1, HS3ST3A1, HS3ST3B1, HS3ST5, HS3ST6, HS6ST1, HS6ST3, HSBP1, HSBP1L1, HSCB, HSD11B1L, HSD17B10, HSD17B12,
HSD17B14, HSD17B4, HSD17B7, HSD17B8, HSD3B7, HSDL1, HSF2, HSP90AA1, HSP90AB1, HSP90B1, HSPA12A, HSPA13, HSPA14, HSPA1A, HSPA1B, HSPA4, HSPA8, HSPA9, HSPB1, HSPB6, HSPB8, HSPBP1, HSPD1, HSPE1, HSPE1-MOB4,
HSPG2, HSPH1, HTATSF1, HTD2, HTR3A, HTRA2, HTRA3, HTT, HUNK, HUS1, HUWE1, HYAL3, HYCC1, HYKK, HYOU1, HYPK, IAH1, IARS2, IBA57, IBTK, ICAM3, ICAM4, ICAM5, ICE1, ICE2,
ICMT, ID1, ID2, ID3, ID4, IDH1, IDH2, IDH3A, IDI1, IDNK, IDUA, IER2, IER3IP1, IER5, IFFO1, IFFO2, IFI27L2, IFI30, IFI35, IFI6, IFIH1, IFITM10, IFNAR1, IFNAR2, IFNGR1,
IFNGR2, IFNLR1, IFRD1, IFRD2, IFT122, IFT140, IFT20, IFT25, IFT27, IFT38, IFT52, IFT54, IFT56, IFT57, IFT80, IFT81, IFT88, IGDCC3, IGF1R, IGF2, IGF2BP1, IGF2BP2, IGF2BP3, IGF2R, IGFBP2,
IGFBP6, IGFLR1, IGFN1, IGLV1-44, IGLV1-47, IGSF3, IGSF8, IGSF9, IGSF9B, IHH, IK, IKBIP, IKBKG, IKZF2, IKZF5, IL10RB, IL11, IL11RA, IL12A, IL12B, IL13RA1, IL17RA, IL17RB, IL17RC, IL17RD,
IL17REL, IL1R1, IL1RAP, IL32, IL4I1, IL5, IL5RA, IL6ST, ILDR1, ILF2, ILF3, ILK, ILKAP, ILRUN, IMMP1L, IMMT, IMP3, IMP4, IMPA1, IMPA2, IMPACT, IMPDH1, IMPDH2, INA, INAFM1,
INAFM2, INCA1, INF2, ING1, ING2, ING5, INHA, INHBE, INIP, INKA2, INO80B, INO80B-WBP1, INO80C, INO80E, INPP1, INPP5A, INPP5E, INPP5F, INPP5K, INPPL1, INSIG1, INSIG2, INSM1, INSM2, INSR,
INSYN2A, INTS10, INTS11, INTS12, INTS13, INTS14, INTS15, INTS3, INTS4, INTS5, INTS6, INTS9, INTU, INVS, IP6K2, IPO11, IPO13, IPO4, IPO5, IPO8, IPO9, IQANK1, IQCH, IQCK, IQCN,
IQGAP1, IQGAP2, IQGAP3, IQSEC2, IQUB, IRAG2, IRAK1, IRAK4, IREB2, IRF1, IRF2, IRF2BP1, IRF2BPL, IRF3, IRF5, IRF6, IRF8, IRF9, IRGQ, IRS1, IRS2, IRS4, IRX3, IRX4, IRX5,
ISCA1, ISCA2, ISCU, ISG15, ISG20, ISG20L2, ISL2, ISLR, ISLR2, ISM2, ISOC1, ISOC2, IST1, ISY1, ISYNA1, ITFG1, ITGA1, ITGA2, ITGA2B, ITGA3, ITGA4, ITGA5, ITGA6, ITGA7, ITGAX,
ITGB1, ITGB1BP1, ITGB3, ITGB3BP, ITGB4, ITGB5, ITPA, ITPK1, ITPKA, ITPKC, ITPR1, ITPR2, ITPRID2, ITPRIPL2, ITSN1, ITSN2, IVD, IVNS1ABP, IZUMO1, IZUMO4, JADE1, JADE2, JADE3, JAG1, JAG2,
JAGN1, JAK1, JAK2, JAKMIP2, JAM2, JARID2, JAZF1, JCAD, JDP2, JKAMP, JMJD4, JMJD6, JMJD7, JMJD8, JOSD1, JOSD2, JPH1, JPH3, JPT1, JPT2, JRK, JRKL, JSRP1, JUN, JUNB,
JUND, JUP, KANK1, KANK2, KANK3, KANSL1, KANSL1L, KANSL2, KANSL3, KANTR, KAT2B, KAT5, KAT6A, KAT6B, KAT7, KAT8, KATNA1, KATNAL1, KATNAL2, KATNB1, KATNBL1, KAZALD1, KAZN, KBTBD11, KBTBD2,
KBTBD3, KBTBD7, KBTBD8, KCMF1, KCNA1, KCNA4, KCNA5, KCNA6, KCNAB2, KCNB1, KCNB2, KCNC1, KCNC3, KCNC4, KCND3, KCNG1, KCNG3, KCNH1, KCNH3, KCNH4, KCNH6, KCNIP2, KCNIP3, KCNJ10, KCNJ11,
KCNJ14, KCNJ2, KCNJ4, KCNJ5-AS1, KCNK10, KCNK12, KCNK5, KCNK6, KCNK7, KCNMB4, KCNN1, KCNN3, KCNN4, KCNQ1, KCNQ2, KCNQ3, KCNQ4, KCNS3, KCNT1, KCTD1, KCTD10, KCTD11, KCTD12, KCTD13, KCTD15,
KCTD16, KCTD17, KCTD18, KCTD19, KCTD2, KCTD20, KCTD21, KCTD3, KCTD5, KCTD7, KCTD9, KDELR1, KDELR3, KDM1A, KDM1B, KDM2A, KDM2B, KDM3A, KDM3B, KDM4A, KDM4B, KDM4C, KDM4D, KDM5A, KDM5B,
KDM6A, KDM8, KDR, KDSR, KEAP1, KGD4, KHDC1, KHDC4, KHDRBS1, KHK, KHNYN, KHSRP, KIAA0040, KIAA0232, KIAA0319L, KIAA0513, KIAA0586, KIAA0753, KIAA0930, KIAA1143, KIAA1191, KIAA1549, KIAA1586, KIAA2013, KICS2,
KIDINS220, KIF12, KIF13B, KIF14, KIF15, KIF16B, KIF17, KIF18A, KIF1A, KIF1B, KIF1C, KIF20A, KIF20B, KIF21B, KIF22, KIF26A, KIF27, KIF2A, KIF2C, KIF4A, KIF5A, KIF5C, KIF6, KIF7, KIF9,
KIFAP3, KIFBP, KIFC1, KIFC2, KIFC3, KIN, KISS1R, KIT, KITLG, KIZ, KLC1, KLC2, KLC3, KLC4, KLF10, KLF11, KLF13, KLF14, KLF16, KLF2, KLF3, KLF4, KLF5, KLF6, KLHDC10,
KLHDC3, KLHDC4, KLHDC7A, KLHDC8B, KLHL11, KLHL12, KLHL17, KLHL2, KLHL20, KLHL21, KLHL22, KLHL23, KLHL24, KLHL25, KLHL26, KLHL27, KLHL28, KLHL32, KLHL5, KLHL7, KLHL8, KLK1, KLK10, KLK13, KLK8,
KLLN, KLRG1, KLRG2, KMT2A, KMT2B, KMT2C, KMT2E, KMT5A, KMT5B, KMT5C, KNDC1, KNL1, KNOP1, KNSTRN, KNTC1, KPNA2, KPNA3, KPNA4, KPNA5, KPNB1, KPTN, KRABD2, KRABD3, KRABD4, KRABD5,
KRAS, KRCC1, KREMEN1, KREMEN2, KRI1, KRIT1, KRT17, KRT18, KRT19, KRT8, KRTAP10-2, KRTCAP2, KSR1, KTN1, KYAT1, KYAT3, L2HGDH, L3HYPDH, L3MBTL2, L3MBTL4, LACC1, LACRT, LACTB, LAD1, LAG3,
LAMA1, LAMA3, LAMA5, LAMB1, LAMB2, LAMB3, LAMC1, LAMC3, LAMP1, LAMP2, LAMP3, LAMTOR1, LAMTOR2, LAMTOR3, LAMTOR4, LAMTOR5, LANCL1, LANCL2, LANCL3, LAP3, LAPTM4A, LARGE1, LARGE2, LARP1, LARP1B,
LARP4, LARP7, LARS1, LARS2, LASP1, LATS2, LBH, LBHD1, LBR, LCA5, LCK, LCMT2, LCN10, LCN12, LCOR, LCORL, LCP1, LDAF1, LDB1, LDHA, LDHB, LDHD, LDLR, LDLRAD3, LDLRAP1,
LDOC1, LEF1, LEFTY1, LEKR1, LEMD2, LEMD3, LENG1, LEPR, LEPROT, LETM1, LETM2, LFNG, LGALS1, LGALS3, LGALS3BP, LGALS8, LGI4, LGMN, LHB, LHFPL2, LHFPL3, LHFPL5, LHFPL6, LHPP, LHX1,
LHX2, LHX4, LHX6, LIFR, LIG1, LIMA1, LIMCH1, LIMD1, LIMD2, LIME1, LIMK1, LIMK2, LIMS1, LIMS2, LIN28B, LIN37, LIN52, LIN54, LIN9, LINGO1, LINS1, LIPE, LIPT1, LIPT2, LIX1L,
LLGL2, LMAN1, LMAN1L, LMAN2L, LMBR1, LMBR1L, LMBRD1, LMBRD2, LMCD1, LMF1, LMF2, LMLN, LMNA, LMNB1, LMNTD2, LMO1, LMO4, LMO7, LMTK3, LMX1B, LNP1, LNPEP, LNPK, LNX2, LOC645967,
LOC730098, LONP1, LONP2, LONRF1, LOX, LOXL2, LOXL3, LPAR2, LPAR3, LPAR5, LPCAT1, LPCAT2, LPCAT3, LPCAT4, LPGAT1, LPIN1, LPIN2, LPIN3, LPXN, LRATD2, LRCH1, LRCH2, LRCH4, LRFN3, LRFN4,
LRIF1, LRIG1, LRIG2, LRIG3, LRP1, LRP10, LRP11, LRP2BP, LRP3, LRP5, LRP6, LRP8, LRPPRC, LRRC1, LRRC10B, LRRC14, LRRC23, LRRC27, LRRC28, LRRC3, LRRC32, LRRC36, LRRC37B, LRRC42, LRRC45,
LRRC46, LRRC47, LRRC49, LRRC57, LRRC58, LRRC59, LRRC61, LRRC63, LRRC71, LRRC74B, LRRC75B, LRRC8A, LRRC8B, LRRC8C, LRRC8D, LRRC8E, LRRCC1, LRRFIP1, LRRFIP2, LRRIQ3, LRRK2, LRRN1, LRRN4, LRSAM1, LRTOMT,
LRWD1, LSG1, LSM1, LSM11, LSM12, LSM14B, LSM2, LSM3, LSM7, LSR, LSS, LTAP1, LTB4R2, LTBP3, LTBP4, LTN1, LTV1, LUC7L2, LUC7L3, LURAP1, LY6E, LY6G6E, LYAR, LYL1, LYNX1,
LYPD1, LYPD4, LYPD5, LYPD6, LYPD6B, LYPLA1, LYPLA2, LYPLAL1, LYRM1, LYRM4, LYRM7, LYRM9, LYSET, LYSMD3, LYSMD4, LYST, LZIC, LZTR1, LZTS1, LZTS2, LZTS3, M6PR, MACF1, MACIR, MACO1,
MACROD1, MACROD2, MAD2L1, MAD2L1BP, MAD2L2, MADCAM1, MAEA, MAF1, MAFA, MAFB, MAFG, MAFK, MAGED2, MAGEF1, MAGI1, MAGI3, MAGIX, MAGOH, MAGOHB, MALSU1, MALT1, MAMDC4, MAML1, MAML3, MAMSTR,
MAN1A1, MAN1A2, MAN1B1, MAN1C1, MAN2A1, MAN2B1, MAN2B2, MAN2C1, MANBA, MANEAL, MANF, MANSC1, MAOA, MAP1A, MAP1B, MAP1LC3B, MAP1S, MAP2, MAP2K1, MAP2K2, MAP2K4, MAP3K1, MAP3K10, MAP3K11, MAP3K12,
MAP3K13, MAP3K14, MAP3K15, MAP3K3, MAP3K4, MAP3K7, MAP3K8, MAP3K9, MAP4, MAP4K1, MAP4K2, MAP4K5, MAP6D1, MAPDA, MAPK1, MAPK10, MAPK11, MAPK12, MAPK13, MAPK14, MAPK1IP1L, MAPK3, MAPK6, MAPK7, MAPK8,
MAPK8IP1, MAPK8IP2, MAPK8IP3, MAPK9, MAPKAP1, MAPKAPK3, MAPKAPK5, MAPKBP1, MAPT, MARCHF10, MARCHF2, MARCHF3, MARCHF4, MARCHF5, MARCHF6, MARCHF7, MARCHF8, MARCHF9, MARCKSL1, MARF1, MARK1, MARK3, MARS1, MARS2, MARVELD2,
MAST1, MAST3, MAST4, MASTL, MAT2B, MATCAP1, MATK, MATN1, MATN2, MATR3, MAVS, MAX, MAZ, MBD1, MBD2, MBD3, MBD3L1, MBD4, MBD5, MBD6, MBLAC2, MBNL3, MBOAT1, MBOAT2, MBOAT7,
MBTD1, MC1R, MCAM, MCC, MCCC1, MCCC2, MCEE, MCEMP1, MCF2L, MCL1, MCM10, MCM3, MCM3AP, MCM4, MCM5, MCM7, MCM8, MCM9, MCMBP, MCOLN1, MCOLN2, MCRIP1, MCRIP2, MCRS1, MCTP1,
MCTP2, MCU, MCUB, MCUR1, MDC1, MDFIC, MDGA1, MDK, MDM2, MDS2, ME1, MEA1, MEAK7, MECP2, MECR, MED10, MED11, MED12, MED14, MED15, MED17, MED19, MED20, MED21, MED22,
MED23, MED24, MED26, MED29, MED30, MED31, MED4, MED6, MED7, MED8, MED9, MEF2A, MEF2B, MEF2C, MEF2D, MEGF11, MEGF6, MEGF8, MEGF9, MEIG1, MEIOC, MEIS2, MELTF, MEMO1, MEN1,
MEOX1, MEPCE, MERTK, MESD, MET, METAP1, METRN, METRNL, METTL1, METTL13, METTL15, METTL16, METTL17, METTL21A, METTL22, METTL23, METTL25, METTL25B, METTL26, METTL27, METTL2A, METTL2B, METTL5, METTL6, METTL8,
METTL9, MEX3B, MEX3C, MEX3D, MFAP3, MFAP3L, MFF, MFGE8, MFHAS1, MFN1, MFN2, MFNG, MFSD1, MFSD11, MFSD12, MFSD2A, MFSD6, MFSD8, MGA, MGARP, MGAT1, MGAT4B, MGME1, MGMT, MGST3,
MIA3, MIB1, MIB2, MICAL1, MICAL2, MICAL3, MICALL1, MICALL2, MICOS13, MICU1, MICU2, MICU3, MID2, MIDN, MIEF1, MIEF2, MIEN1, MIER1, MIER2, MIER3, MIF, MIGA1, MIGA2, MIIP, MIMS1,
MIMS2, MINAR1, MINDY1, MINDY2, MINDY3, MINK1, MINPP1, MIOS, MIPOL1, MIR1915HG, MIR9-1HG, MIS12, MIS18A, MISP3, MITF, MIX23, MKI67, MKLN1, MKNK1, MKNK2, MKRN1, MKRN2, MLEC, MLF1, MLF2,
MLH1, MLKL, MLLT1, MLLT10, MLLT3, MLLT6, MLST8, MLX, MLXIP, MMAB, MMACHC, MMADHC, MMD, MME, MMEL1, MMGT1, MMP11, MMP15, MMP16, MMP19, MMP24OS, MMP25, MMP28, MMRN2, MMS19,
MMS22L, MMUT, MND1, MNMIP1, MNT, MNX1, MOAP1, MOB1A, MOB1B, MOB3A, MOB3C, MOB4, MOCOS, MOCS1, MOGAT3, MOGS, MOK, MON1A, MON1B, MON2, MORC2, MORC3, MORF4L1, MORF4L2, MORN1,
MORN4, MOSMO, MOSPD1, MOSPD2, MOSPD3, MOV10, MPC1, MPC2, MPDU1, MPDZ, MPG, MPHOSPH10, MPHOSPH6, MPHOSPH8, MPHOSPH9, MPI, MPND, MPP1, MPP2, MPP3, MPPE1, MPRIP, MPST, MPV17L2, MPZL2,
MRAP2, MRC2, MRE11, MRGBP, MRI1, MRM1, MRM2, MRNIP, MROH1, MROH6, MROH8, MRPL10, MRPL11, MRPL16, MRPL18, MRPL2, MRPL24, MRPL27, MRPL28, MRPL32, MRPL34, MRPL36, MRPL37, MRPL38, MRPL39,
MRPL4, MRPL40, MRPL41, MRPL43, MRPL44, MRPL45, MRPL47, MRPL49, MRPL50, MRPL51, MRPL55, MRPS10, MRPS14, MRPS15, MRPS16, MRPS17, MRPS18A, MRPS18B, MRPS2, MRPS22, MRPS23, MRPS24, MRPS26, MRPS27, MRPS28,
MRPS31, MRPS34, MRPS35, MRPS5, MRPS6, MRPS9, MRTFA, MRTO4, MSC, MSH6, MSI1, MSL1, MSL2, MSLN, MSLNL, MSMO1, MSN, MSRA, MSRB1, MSRB2, MST1R, MSTO1, MSX1, MSX2, MT-CO1,
MT-ND4, MT-ND4L, MT1F, MT1G, MT1X, MT2A, MTA2, MTA3, MTAP, MTARC1, MTARC2, MTCH1, MTCH2, MTCL1, MTCL2, MTCP1, MTDH, MTERF2, MTERF4, MTF1, MTF2, MTFR1, MTFR1L, MTFR2, MTG1,
MTHFD1, MTHFD1L, MTHFD2, MTHFD2L, MTHFR, MTHFS, MTIF2, MTIF3, MTLN, MTM1, MTMR10, MTMR12, MTMR14, MTMR2, MTMR3, MTMR4, MTMR7, MTMR9, MTNAP1, MTPAP, MTPN, MTR, MTRES1, MTRF1, MTRF1L,
MTRFR, MTRR, MTSS2, MTURN, MTUS1, MTX1, MTX2, MTX3, MUC3A, MUC5B, MUS81, MUTYH, MVB12A, MVD, MVK, MX1, MXD1, MXD3, MXI1, MXRA7, MXRA8, MYADM, MYB, MYBBP1A, MYBL1,
MYBL2, MYC, MYCBP2, MYCL, MYCN, MYD88, MYDGF, MYEOV, MYH10, MYH11, MYH14, MYH9, MYL11, MYL12A, MYL12B, MYL6, MYL6B, MYLIP, MYMX, MYO10, MYO15A, MYO1B, MYO1C, MYO1D, MYO1E,
MYO1F, MYO3A, MYO5B, MYO7B, MYO9A, MYO9B, MYOM3, MYORG, MYPOP, MYRIP, MYSM1, MZB1, MZF1, MZT1, MZT2A, MZT2B, N4BP1, N4BP3, NAA10, NAA15, NAA16, NAA30, NAA35, NAA38, NAA40,
NAA60, NAA80, NAAA, NAB1, NAB2, NABP1, NABP2, NACA, NACAD, NACC1, NADK2, NADSYN1, NAE1, NAGA, NAGK, NAGLU, NAIF1, NAMPT, NANOS1, NANOS3, NAP1L1, NAP1L4, NAPA, NAPB, NAPEPLD,
NAPG, NAPRT, NARF, NARS1, NASP, NAT1, NAT9, NAV2, NBEA, NBEAL1, NBEAL2, NBN, NBPF1, NBPF11, NBPF12, NBPF19, NBR1, NCAM1, NCAM2, NCAPD2, NCAPD3, NCAPG2, NCAPH, NCAPH2, NCBP1,
NCBP2, NCBP2AS2, NCBP3, NCCRP1, NCDN, NCEH1, NCK2, NCKAP5L, NCOA1, NCOA2, NCOA3, NCOA4, NCOA5, NCOA6, NCOA7, NCOR1, NCOR2, NCR3LG1, NCS1, NDE1, NDEL1, NDFIP1, NDFIP2, NDRG1, NDRG2,
NDRG4, NDST1, NDST2, NDST3, NDUFA10, NDUFA11, NDUFA12, NDUFA2, NDUFA6, NDUFAF1, NDUFAF2, NDUFAF3, NDUFAF4, NDUFAF5, NDUFAF6, NDUFAF8, NDUFB11, NDUFB2, NDUFB3, NDUFB4, NDUFB5, NDUFB6, NDUFB7, NDUFC1, NDUFS2,
NDUFS7, NDUFV1, NDUFV2, NDUFV3, NEBL, NECAB2, NECAB3, NECAP1, NECAP2, NECTIN1, NECTIN2, NECTIN3, NECTIN4, NEDD1, NEDD4, NEDD4L, NEDD8, NEDD8-MDP1, NEFH, NEFM, NEGR1, NEIL1, NEIL2, NEIL3, NEK3,
NEK7, NELFB, NELFCD, NELFE, NELL2, NEMP1, NEMP2, NENF, NEO1, NES, NET1, NEU3, NEURL1, NEURL1B, NEURL2, NEURL4, NEUROD1, NEUROD2, NEUROG1, NEXMIF, NF1, NF2, NFAT5, NFATC1, NFATC2IP,
NFATC3, NFATC4, NFE2, NFE2L1, NFE2L2, NFE2L3, NFIA, NFIB, NFIC, NFKB2, NFKBIA, NFKBIB, NFKBID, NFKBIE, NFKBIL1, NFKBIZ, NFRKB, NFS1, NFX1, NFXL1, NFYA, NFYB, NFYC, NGDN, NGLY1,
NGRN, NHERF1, NHERF4, NHLRC2, NHLRC3, NHP2, NHSL1, NHSL2, NHSL3, NIBAN1, NIBAN2, NIBAN3, NICN1, NID1, NID2, NIF3L1, NIFK, NIM1K, NIN, NINJ1, NINL, NIP7, NIPA2, NIPSNAP1, NIPSNAP2,
NIPSNAP3A, NIPSNAP3B, NIT1, NIT2, NKAIN1, NKD1, NKIRAS1, NKIRAS2, NKPD1, NKTR, NKX2-1, NKX2-2, NKX2-8, NKX6-1, NKX6-2, NLE1, NLGN1, NLGN2, NLK, NLN, NLRC5, NLRP1, NLRP14, NLRX1, NMD3,
NME1, NME2, NME3, NME7, NMNAT1, NMRAL1, NMRK1, NMRK2, NMT1, NMT2, NMU, NNT, NOAZFP, NOC2L, NOC3L, NOC4L, NOG, NOL11, NOL12, NOL4, NOL4L, NOL7, NOL8, NOL9, NOLC1,
NOP14, NOP16, NOP2, NOP56, NOP58, NOP9, NOS1AP, NOSIP, NOTCH1, NOTCH2, NOTCH2NLA, NOTCH4, NOVA1, NOVA2, NOX5, NOXA1, NPAS1, NPAS2, NPAS3, NPAT, NPC1, NPC2, NPDC1, NPEPPS, NPHP3,
NPHS1, NPLOC4, NPM1, NPR1, NPRL2, NPRL3, NPTN, NPTX2, NPTXR, NQO2, NR1D1, NR1D2, NR1H2, NR1H3, NR1I3, NR2C1, NR2C2, NR2F1, NR2F2, NR2F6, NR3C1, NR3C2, NR4A1, NR4A2, NR4A3,
NR6A1, NRARP, NRAS, NRBF2, NRBP1, NRBP2, NRCAM, NRDC, NRDE2, NREP, NRF1, NRG1, NRG2, NRIP1, NRL, NRM, NRN1L, NRSN2, NRXN2, NRXN3, NSA2, NSD1, NSD3, NSDHL, NSFL1C,
NSG1, NSL1, NSMCE2, NSMCE4A, NSMF, NSRP1, NSUN2, NSUN4, NSUN6, NT5C, NT5C1A, NT5C2, NT5C3A, NT5DC1, NT5DC3, NT5M, NTAN1, NTAQ1, NTF3, NTHL1, NTM, NTMT2, NTN1, NTN3, NTN4,
NTNG2, NTPCR, NTRK1, NTS, NTSR1, NUAK1, NUAK2, NUB1, NUBP2, NUCB1, NUCB2, NUCKS1, NUCLEOLIN, NUDCD3, NUDT1, NUDT10, NUDT12, NUDT14, NUDT16, NUDT16L1, NUDT19, NUDT2, NUDT21, NUDT22, NUDT3,
NUDT4, NUDT4B, NUDT6, NUDT7, NUDT8, NUF2, NUMA1, NUMBL, NUP107, NUP133, NUP153, NUP155, NUP160, NUP188, NUP43, NUP54, NUP58, NUP85, NUP88, NUP93, NUP98, NUS1, NVL, NXF1, NXN,
NXNL2, NXPH3, NXPH4, NXT1, NYAP1, OAF, OARD1, OASL, OAT, OAZ1, OBSCN, OBSCN-AS1, OBSL1, OCA2, OCC1, OCIAD1, OCLN, ODAD1, ODAD4, ODC1, ODF2, ODF2L, ODF4, OFD1, OGA,
OGDH, OGDHL, OGFOD1, OGFOD2, OGFOD3, OGFR, OGFRL1, OGG1, OGT, OLA1, OLFM1, OLFM2, OLFML2A, OLFML3, OLIG1, OLIG2, OPA1, OPA3, OPLAH, OPN3, OPRL1, ORAI1, ORC1, ORC2, ORC3,
ORC4, ORC6, ORMDL1, ORMDL2, ORMDL3, OS9, OSBP, OSBP2, OSBPL10, OSBPL1A, OSBPL2, OSBPL3, OSBPL5, OSBPL6, OSBPL7, OSBPL8, OSBPL9, OSCP1, OSER1, OSGEP, OSGIN1, OSGIN2, OSMR, OSR2, OST4,
OSTF1, OSTM1, OTUB1, OTUB2, OTUD1, OTUD4, OTUD5, OTUD6B, OTUD7A, OTUD7B, OTULIN, OTX1, OVCA2, OVGP1, OXA1L, OXCT1, OXLD1, OXNAD1, OXR1, OXSM, OXSR1, P2RX1, P2RX4, P2RX6, P2RY2,
P2RY4, P3H1, P3H3, P3H4, P4HA2, P4HA3, P4HB, PA2G4, PAAF1, PABIR2, PABIR3, PABPC1, PABPC1L, PABPC4, PABPN1, PACC1, PACRG, PACS1, PACSIN2, PADI2, PAF1, PAFAH1B1, PAFAH1B2, PAFAH1B3, PAFAH2,
PAG1, PAH, PAICS, PAIP1, PAIP2, PAK1, PAK1IP1, PAK2, PAK4, PAK5, PAK6, PALB2, PALD1, PALLD, PALM, PALM2AKAP2, PALM3, PALS2, PAM, PAM16, PAMR1, PAN3, PANK1, PANK2, PANK3,
PANO1, PANX1, PANX2, PAOX, PAPLN, PAPOLA, PAPOLG, PAPSS1, PAPSS2, PAQR3, PAQR4, PAQR5, PAQR8, PARD3, PARD3B, PARD6A, PARD6B, PARD6G, PARL, PARN, PARP1, PARP10, PARP11, PARP12, PARP16,
PARP2, PARP3, PARP6, PARP8, PARS2, PATJ, PATL2, PATZ1, PAWR, PAX2, PAX9, PAXBP1, PAXX, PBK, PBX1, PBX2, PBX3, PBX4, PBXIP1, PC, PCBD2, PCBP2, PCBP3, PCBP4, PCCA,
PCCB, PCDH1, PCDH9, PCDHAC1, PCDHGA11, PCED1A, PCF11, PCGF1, PCGF2, PCGF3, PCGF5, PCID2, PCIF1, PCK1, PCK2, PCLAF, PCLO, PCM1, PCMT1, PCMTD1, PCMTD2, PCNA, PCNT, PCNX1, PCNX2,
PCNX3, PCOLCE, PCOLCE2, PCP4L1, PCSK4, PCSK5, PCSK6, PCSK7, PCTP, PCYOX1, PCYOX1L, PCYT2, PDCD1, PDCD10, PDCD11, PDCD2, PDCD2L, PDCD4, PDCD5, PDCD6, PDCD6IP, PDCL, PDCL3, PDE10A, PDE11A,
PDE2A, PDE3A, PDE4A, PDE4D, PDE4DIP, PDE6D, PDE8A, PDF, PDGFA, PDGFB, PDGFC, PDHA1, PDHB, PDHX, PDIA3, PDIA4, PDIA6, PDIK1L, PDK1, PDK2, PDK4, PDLIM1, PDLIM3, PDLIM5, PDLIM7,
PDP1, PDP2, PDPK1, PDPR, PDRG1, PDS5A, PDSS1, PDSS2, PDXDC1, PDXK, PDXP, PDZD11, PDZD2, PDZD4, PDZD7, PEAK1, PEAK3, PEBP4, PECR, PEDS1, PEDS1-UBE2V1, PEF1, PELI1, PELI2, PELI3,
PELO, PELP1, PEMT, PEPD, PER1, PER2, PER3, PERP, PET100, PEX1, PEX10, PEX11A, PEX11B, PEX11G, PEX13, PEX14, PEX16, PEX19, PEX26, PEX3, PEX7, PFDN1, PFDN2, PFDN4, PFKFB2,
PFKFB3, PFKFB4, PFKL, PFKM, PFKP, PFN1, PFN4, PGAM1, PGAM5, PGAP1, PGAP2, PGAP3, PGAP4, PGBD1, PGBD2, PGBD5, PGCKA1, PGD, PGF, PGGHG, PGK1, PGM1, PGM2, PGM5, PGP,
PGPEP1, PGRMC1, PGRMC2, PGS1, PHACTR4, PHAF1, PHB1, PHB2, PHC1, PHC2, PHC3, PHETA1, PHF1, PHF10, PHF12, PHF13, PHF19, PHF20, PHF21A, PHF21B, PHF23, PHF3, PHF5A, PHF6, PHF7,
PHGDH, PHIP, PHKA2, PHKB, PHKG2, PHLDA1, PHLDA3, PHLDB1, PHLDB2, PHLPP1, PHOSPHO2, PHPT1, PHRF1, PHTF2, PHYH, PHYKPL, PI4K2A, PI4K2B, PI4KA, PIAS1, PIAS2, PIAS3, PIAS4, PIBF1, PICALM,
PIDD1, PIERCE1, PIF1, PIGA, PIGF, PIGK, PIGM, PIGN, PIGO, PIGP, PIGQ, PIGS, PIGU, PIGV, PIGX, PIGZ, PIH1D1, PIK3AP1, PIK3C2B, PIK3CB, PIK3CD, PIK3IP1, PIK3R1, PIK3R2, PIK3R3,
PIK3R5, PIM1, PIM2, PIM3, PIMREG, PIN1, PIN4, PINK1, PINX1, PIP4K2B, PIP4K2C, PIP4P1, PIP4P2, PIP5K1B, PIP5KL1, PIPOX, PIR, PISD, PITPNC1, PITPNM1, PITRM1, PITX1, PITX2, PIWIL4, PJA1,
PJA2, PJVK, PKD1, PKD1L2, PKD2, PKDCC, PKIA, PKIB, PKIG, PKM, PKMYT1, PKN1, PKN2, PKNOX1, PKP2, PKP3, PKP4, PLA2G15, PLA2G3, PLA2G4B, PLA2G6, PLAAT3, PLAG1, PLAGL2, PLAT,
PLAU, PLAUR, PLBD2, PLCB2, PLCB4, PLCD1, PLCD3, PLCG1, PLCG2, PLCH2, PLCXD1, PLCXD2, PLD1, PLD2, PLD3, PLD5, PLD6, PLEC, PLEKHA3, PLEKHA4, PLEKHA5, PLEKHA6, PLEKHA7, PLEKHB1, PLEKHB2,
PLEKHF1, PLEKHF2, PLEKHG1, PLEKHG2, PLEKHG3, PLEKHG4, PLEKHG4B, PLEKHG5, PLEKHG6, PLEKHH1, PLEKHH2, PLEKHH3, PLEKHJ1, PLEKHO1, PLEKHO2, PLGRKT, PLIN3, PLIN5, PLK1, PLK3, PLK4, PLK5, PLLP, PLOD1, PLOD2,
PLOD3, PLPP1, PLPP3, PLPP4, PLPP5, PLPPR1, PLS1, PLS3, PLSCR3, PLSCR4, PLTP, PLXDC1, PLXDC2, PLXNA1, PLXNA2, PLXNA4, PLXNB2, PLXNB3, PLXNC1, PLXND1, PM20D2, PMAIP1, PMEL, PMEPA1, PML,
PMM1, PMM2, PMP22, PMPCA, PMS1, PMS2, PMVK, PNCK, PNKD, PNKP, PNLIPRP2, PNMA1, PNMA2, PNMT, PNP, PNPLA2, PNPLA3, PNPLA6, PNPLA7, PNPLA8, PNPO, PNRC1, PNRC2, POC1A, POC5,
PODXL, PODXL2, POF1B, POFUT1, POFUT2, POFUT4, POGK, POGLUT3, POGZ, POLA1, POLB, POLD1, POLD2, POLD3, POLD4, POLDIP2, POLDIP3, POLE, POLE2, POLE3, POLE4, POLH, POLK, POLM, POLN,
POLR1A, POLR1B, POLR1C, POLR1D, POLR1E, POLR1G, POLR2A, POLR2D, POLR2E, POLR2G, POLR2H, POLR2I, POLR2J3, POLR2K, POLR2M, POLR3B, POLR3C, POLR3D, POLR3E, POLR3F, POLR3G, POLR3GL, POLR3H, POLR3K, POLRMT,
POM121, POM121C, POMP, POMT1, POMT2, PON2, POP4, POP7, POPDC1, POPDC2, POR, PORCN, POT1, POU2F1, POU2F2, POU3F1, POU3F2, POU3F3, POU6F1, PPA1, PPA2, PPARA, PPARD, PPARG, PPARGC1B,
PPAT, PPCDC, PPCS, PPDPF, PPEF1, PPFIA1, PPFIA2, PPFIA3, PPFIA4, PPFIBP1, PPFIBP2, PPHLN1, PPIA, PPIB, PPID, PPIF, PPIH, PPIL3, PPIL4, PPIL6, PPIP5K2, PPL, PPM1A, PPM1B, PPM1D,
PPM1E, PPM1G, PPM1J, PPM1K, PPM1L, PPM1N, PPME1, PPOX, PPP1CA, PPP1CB, PPP1R10, PPP1R11, PPP1R12A, PPP1R12B, PPP1R12C, PPP1R13B, PPP1R13L, PPP1R14B, PPP1R14C, PPP1R15B, PPP1R16A, PPP1R16B, PPP1R18, PPP1R2, PPP1R21,
PPP1R26, PPP1R35, PPP1R37, PPP1R3B, PPP1R3D, PPP1R3E, PPP1R3F, PPP1R8, PPP1R9A, PPP2CA, PPP2CB, PPP2R1B, PPP2R2A, PPP2R2C, PPP2R2D, PPP2R3A, PPP2R3B, PPP2R3C, PPP2R5A, PPP2R5B, PPP2R5C, PPP2R5E, PPP3CA, PPP3CB, PPP3CC,
PPP3R1, PPP4R1, PPP4R2, PPP4R3A, PPP4R3B, PPP4R4, PPP5D1P, PPP6R1, PPP6R3, PPT1, PPT2, PPTC7, PPWD1, PQBP1, PRADC1, PRAG1, PRC1, PRCP, PRDM10, PRDM11, PRDM15, PRDM8, PRDM9, PRDX1, PRDX3,
PRDX4, PRDX5, PRDX6, PRELID1, PRELID3A, PRELID3B, PREPL, PREX1, PRICKLE2, PRICKLE3, PRICKLE4, PRIM2, PRIMA1, PRIMPOL, PRKAA1, PRKAA2, PRKAB1, PRKAB2, PRKACB, PRKAG1, PRKAG2, PRKAR1A, PRKAR1B, PRKAR2B, PRKCA,
PRKCB, PRKCD, PRKCG, PRKCH, PRKCI, PRKCZ, PRKD1, PRKD2, PRKDC, PRKG1, PRKN, PRKRA, PRKRIP1, PRLHR, PRMT1, PRMT2, PRMT3, PRMT5, PRMT6, PRND, PRNP, PROC, PROCA1, PROCR, PROKR1,
PROM2, PRORP, PROSER1, PROSER3, PROZ, PRP4K, PRPF3, PRPF31, PRPF38A, PRPF39, PRPF40A, PRPF40B, PRPF8, PRPS2, PRPSAP1, PRPSAP2, PRR11, PRR12, PRR13, PRR14, PRR14L, PRR15, PRR3, PRR5, PRR5-ARHGAP8,
PRR5L, PRRC1, PRRC2A, PRRC2B, PRRG1, PRRG2, PRRT1, PRRT2, PRRT4, PRRX2, PRSS16, PRSS22, PRSS23, PRSS27, PRSS35, PRSS36, PRSS8, PRTFDC1, PRTG, PRUNE1, PRXL2A, PRXL2B, PRXL2C, PSAP, PSAPL1,
PSCA, PSD, PSD2, PSD3, PSEN2, PSENEN, PSIP1, PSKH1, PSMA2, PSMA5, PSMA6, PSMA7, PSMB1, PSMB3, PSMB6, PSMB9, PSMC3, PSMC4, PSMC6, PSMD1, PSMD11, PSMD12, PSMD13, PSMD2, PSMD4,
PSMD6, PSMD7, PSMD8, PSMD9, PSME1, PSME2, PSME3, PSME3IP1, PSME4, PSMF1, PSMG1, PSMG2, PSMG4, PSORS1C1, PSPC1, PSPH, PSRC1, PSTK, PSTPIP1, PTBP1, PTBP2, PTBP3, PTCD1, PTCD2, PTCD3,
PTCH1, PTCH2, PTEN, PTER, PTF1A, PTGDS, PTGER1, PTGER2, PTGER3, PTGER4, PTGES, PTGES2, PTGES3, PTGES3L, PTGIR, PTGIS, PTGR2, PTGR3, PTK2, PTK2B, PTK6, PTK7, PTMA, PTMS, PTOV1,
PTP4A1, PTP4A2, PTPA, PTPMT1, PTPN1, PTPN11, PTPN12, PTPN13, PTPN14, PTPN18, PTPN21, PTPN4, PTPN6, PTPN9, PTPRA, PTPRB, PTPRD, PTPRF, PTPRG, PTPRH, PTPRK, PTPRN, PTPRS, PTPRU, PTRH1,
PTRH2, PTRHD1, PTS, PTTG1, PTTG1IP, PUDP, PUF60, PUM2, PUM3, PURA, PURB, PURG, PUS1, PUS10, PUS7, PUS7L, PUSL1, PVR, PWP1, PWWP2A, PWWP3A, PXMP2, PXMP4, PXN, PXT1,
PXYLP1, PYCR1, PYCR2, PYCR3, PYGL, PYM1, PYROXD1, PYROXD2, PYURF, QARS1, QKI, QNG1, QPCTL, QRFPR, QRICH1, QSER1, QSOX1, QSOX2, QTGAL, QTMAN, QTRT1, R3HCC1, R3HDM1, R3HDM2, RAB10,
RAB11A, RAB11B, RAB11FIP1, RAB11FIP2, RAB11FIP3, RAB11FIP4, RAB11FIP5, RAB12, RAB13, RAB14, RAB17, RAB18, RAB1A, RAB1B, RAB20, RAB21, RAB22A, RAB23, RAB26, RAB27A, RAB28, RAB2A, RAB2B, RAB31, RAB32,
RAB33B, RAB35, RAB39A, RAB3A, RAB3D, RAB3IP, RAB40B, RAB40C, RAB43, RAB4A, RAB4B, RAB5A, RAB5B, RAB5C, RAB5IF, RAB6A, RAB6B, RAB7B, RAB8A, RAB8B, RAB9A, RAB9B, RABAC1, RABEP1, RABEP2,
RABEPK, RABGAP1, RABGAP1L, RABGEF1, RABGGTA, RABL3, RAC1, RAC2, RAC3, RACGAP1, RACK1, RAD1, RAD17, RAD21, RAD21L1, RAD23B, RAD50, RAD51, RAD51AP2, RAD51C, RAD52, RAD54B, RAD54L, RAD9A, RAD9B,
RAET1G, RAET1L, RAF1, RAG1, RAI1, RAI14, RAI2, RALA, RALB, RALBP1, RALGAPA2, RALGAPB, RALGDS, RALGPS1, RALGPS2, RALY, RAN, RANBP1, RANBP10, RANBP17, RANBP3, RANBP9, RANGAP1, RANGRF, RAP1A
